# XRCC5

Organism: Homo sapiens
Source: Harmonizome dataset Pathway Commons Protein-Protein Interactions
Set type: interacting protein
Association: protein-protein associations from low-throughput or high-throughput protein-protein interaction data
Measurement: association by data aggregation

X-ray repair complementing defective repair in Chinese hamster cells 5 (double-strand-break rejoining). The protein encoded by this gene is the 80-kilodalton subunit of the Ku heterodimer protein which is also known as ATP-dependant DNA helicase II or DNA repair protein XRCC5. Ku is the DNA-binding component of the DNA-dependent protein kinase, and it functions together with the DNA ligase IV-XRCC4 complex in the repair of DNA double-strand break by non-homologous end joining and the completion of V(D)J recombination events. This gene functionally complements Chinese hamster xrs-6, a mutant defective in DNA double-strand break repair and in ability to undergo V(D)J recombination. A rare microsatellite polymorphism in this gene is associated with cancer in patients of varying radiosensitivity. [provided by RefSeq, Jul 2008] (NCBI Entrez Gene Database, 7520)

Genes (2408):
LGMN, HMGB3, CHD1L, STRBP, HM13, NOP58, DDX28, MRPS9, POLR3D, PTGES3, EIF3G, CDH1, OPA1, RNMT, CCT3, CNOT3, AUH, HSD17B4, KCTD12, GMPPA, LSM1, ZC2HC1A, HSD17B10, NDUFV2, DSG1,
MBNL1, GID8, CAPZA2, PRPS2, SAMHD1, HNRNPA2B1, RPS27L, CDC42EP1, RAB1B, VPS28, PFN2, EIF2S3, PDX1, UTRN, RAB21, RPL11, ANP32A, EXOSC3, SDHB, DDX5, RAC1, CPSF7, FN1, SRSF2, KRTCAP2,
DGKG, EIF4G1, TUBA1B, C18orf32, MPRIP, LCP1, CMYA5, RRP36, U2SURP, SEPTIN7, RPL26, RPL12, PES1, HSPD1, LPCAT1, EIF2AK4, H2AX, SPINDOC, ATP2A2, RPL14, ARG1, ATG4B, RPL31, DHX38, MSH2,
RARS2, SERPINB3, CAMK2G, TSLIG2, RPS6, SET, NFKB2, ACACA, MYO9B, GIGYF1, PSMA1, SLIT2, NKRF, CHCHD1, RHOT2, SNRPC, DNM2, STK38L, NSUN4, CCT5, VPS45, SNRPE, SRP14, DDB2, PLK1,
TMT1A, SNRPA1, RTCA, EIF4A2, HERC1, DDX52, VARS2, TBK1, DDB1, UNC80, TNKS, RAC2, SMARCC2, PHF14, MAP3K1, ACOT9, PFN1, MOB1A, NOC3L, NME1, FYTTD1, USP15, BARD1, SEC22B, CKB,
RNASE3, FMNL1, ZNF281, RECQL, ECPAS, GSK3B, NARS1, ATP5F1A, BIN1, PRKACB, RPS4Y1, COPG2, FYCO1, P4HA2, COPB2, ANAPC1, POU2AF1, CSNK2A1, PLCB3, HDGF, PLS3, PARP1, KCTD3, RPS4X, SKP1,
CBR3, GANAB, EIF5B, CPNE1, RBM26, PSMA7, KRT77, AP2A1, TONSL, AKAP8, TOP2A, PCCA, EIF4ENIF1, CCT2, RSU1, G6PD, IGHG1, TRIM33, RTCB, RPS14, GM2A, P4HB, KRT75, EXOSC2, PPIA,
DARS1, RPS23, TINF2, HOXC4, DNM3, HNRNPH3, HSF1, ATP2A1, TUBA1A, CGGBP1, PTPN23, GPC6, HYOU1, MDN1, NPM1, ESYT2, DGKH, ARRB1, JUP, DDX21, TJP1, SUGT1, NOP56, HDHD5, PAFAH1B3,
IPO7, EXOC5, KPNA2, LETM1, UNC45A, WDR77, ATP2B3, DNAJB6, HBG2, GZMB, FLOT1, LYZ, EIF4B, DSP, RAB6A, CROCC, KRT14, PRDX6, MAP1A, RPS28, GNAL, CRKL, DGKE, PDF, PCLO,
SFXN3, EIF5A, CSNK1E, DNM1, NOLC1, LEO1, MOV10, RAB11B, C1QBP, CDC73, NAT10, PDCD6, POLR1D, ACAA1, NUP98, RPL28, AFG3L2, PI4KA, KRT3, ARR3, BZW1, HP1BP3, GPI, RPUSD2, ISG15,
EHHADH, IPO4, NPEPPS, LONP1, MCCC2, MGMT, SF1, BUD23, ATP5F1B, SCN3A, TMEM33, XRCC4, PSPC1, KLHL12, RPLP2, NIPSNAP1, ABCE1, MARCKSL1, DNAJA4, UBA7, REPIN1, VAV1, EPN1, MYO6, MYL6,
DYNC1H1, PUS1, LUC7L, TTC27, IDI1, METTL1, STMN1, SCD, NELFA, UTP18, HDAC6, MRPS28, FLNA, SCFD2, ATP5MK, HIP1, LARP4, APOBEC3C, DPM1, GTPBP2, WDR36, ANXA1, CYFIP1, ATM, NEK9,
KRT2, IPO8, LYAR, DDX23, ANKFY1, SNRNP27, RPL18A, ACTN2, PGK1, HNF4A, DKC1, SEC31A, KLHL40, EIF2S1, CD2AP, PSMD1, MRPL44, GNL3, ILF2, RPS2, MRPL19, KDM1A, PSMD2, TSR2, ALDH1B1,
CLASP1, CUL4A, CHCHD6, E2F1, U2AF1, YBX1, PGAP1, PYGB, IQGAP1, CCT4, NOMO1, PABPN1, GP1BB, ABCD1, H2AC19, C8orf33, KIF3A, FASN, KRT31, EEF1D, OTUD4, CARD9, EIF4A3, CSDE1, CLIC5,
MICU2, BCL2L2-PABPN1, CHCHD3, DHX29, AZU1, DCLRE1C, USP24, RUNX2, KRT82, SRSF7, SACK1F, HSD17B8, TUT4, UQCRC1, C3, H1-4, DAZAP1, SACM1L, RPS24, TEX15, PSIP1, LSM14A, GPD2, SACK1D, XPO7,
ZFP91, DDX54, TYK2, FAHD1, SRRM2, XRCC6, CLTB, MYO1F, RPLP0, TP53, TENT4A, GRK2, FBL, RRM1, RBM12, LMNB1, SF3A3, ERLIN2, KANK2, RPS13, ZC3HAV1, DNAJB12, APTX, CDK5RAP3, POLR3E,
CALR, EXOSC6, CTSA, HAX1, PIK3R2, HNRNPF, SRSF10, IQSEC1, INTS3, MAGED1, MRE11, POLE3, FAM120A, SF3A1, AIMP2, TRMT1L, CMAS, HDLBP, NRF1, KLC1, NUP88, DHCR7, OTUB1, H2AZ1, CTNND1,
SNRPD1, GGH, HK2, PATZ1, ATP4A, TRIM29, VARS1, KRT8, YWHAQ, TUBA4A, HSPB1, RAB3GAP2, MACROD1, CFL1, EPB41L5, NPLOC4, BCLAF1, CSNK1A1, CNOT1, TDRD5, APOE, RCBTB1, AHCTF1, GSTO1, DDX55,
EBNA1BP2, MRPS11, ACTR3, TARS2, ATP6V1H, CTNNB1, ABT1, H1-1, MSI2, PRMT5, DDX6, SMU1, CHMP4B, SIPA1, HSP90AB4P, ACTA2, SOX2, AHNAK, PYCR1, CCT6A, ARF6, MTPN, RPL10L, HS2ST1, DOK1,
PHGDH, HEXIM2, GNAI3, RBM42, RPS27, CHLSN, GTF2B, MCM7, VHL, CCN1, KBTBD6, CCDC77, PACS1, DCD, RHOT1, NIF3L1, RCN1, ILF3, RPN1, SMURF1, NSD2, ARHGEF1, ATAD3C, TCF7L2, ENOX2,
TUFM, CLGN, DUT, PSME3, KPNB1, IFI16, DDOST, RPSA, SUPT16H, LBR, CRYBG1, YWHAH, PLAA, SEPTIN9, PDAP1, STX4, MRPL40, COX4I1, CAT, FANCD2, PUS7L, TNPO3, NUDT1, COPG1, ARHGEF6,
YTHDF2, STRAP, LMNA, PHB2, CHAF1A, SCYL1, POLDIP2, LSM14B, TUBB6, COPE, TBL2, FLII, SMCHD1, NAA10, TMED2, TFAP4, MPHOSPH10, SLC25A12, LRPPRC, KRT33B, GSTP1, CELF2, GTF2E2, EIF4G2, ORC4,
SCCPDH, PPIL4, TRA2A, IRAK1, FAR1, GLUD1, ELF1, DLD, COXFA4, NCOA7, PDCD5, DDX20, CSE1L, LRBA, BUD31, DHX36, TGM3, RPP38, RPS20, LSM3, PDHA1, MGME1, SIRT6, CAPRIN1, PRXL2A,
BMP2K, ATP1A4, MAPRE1, RPS5, RPS29, ATP2B4, H2AC21, NIPSNAP2, EZR, LIN7C, MAP4K4, SETX, FANCI, IRAK2, PPA2, MRPL13, RPL38, MRPS22, RPL8, PSMB5, TFAM, SLC27A4, POLR1G, IMPA1, POLRMT,
LMO7, PTCD3, ARRB2, YWHAE, RPL4, KEAP1, HPSE, CPSF6, RPS4Y2, H1-3, CSN2, CAPZB, PSMB2, LDHB, ARID3A, SERBP1, FOXK1, FLNC, WDR62, PCBP3, CCDC9, SERPINB8, RPS25, QARS, HBG1,
SNRPB2, METTL16, HTATSF1, TERT, H2BC7, PGRMC1, CCDC47, MYH2, SRPK1, RPS3, ARID3B, UBAP2L, RPS6KA1, GUF1, DDX24, AMPD1, COL17A1, BAG2, CALM1, SARS1, AAMP, DHX33, TERF2IP, CKAP4, DMD,
TUBB3, DUS3L, YWHAZ, CTTN, RPL7A, RAP2C, AP2S1, CPNE8, RBMX, PLEC, BRIX1, MSX2, KIF5C, FAM162A, CDK17, HMGA1, PTCH2, MLF2, DIAPH1, NEDD4, KRT1, P4HA1, RAP2B, AARS1, DDX27,
NOP16, PEF1, NSUN2, ATP5F1D, RBM28, XAB2, KAT2B, GPKOW, PRRC2C, DHX16, H2AC25, GABARAP, MYH9, FARP1, IMP3, AP2A2, EEF1E1, CAMK2D, SND1, ERGIC3, ATP1A3, E2F3, SF3B1, MED1, C19orf53,
RBM27, GTPBP1, PSMD13, GRK5, CDIPT, NDUFAF3, RPL37, HLA-B, PSMC1, GAPDH, GEMIN5, TTC1, POLA1, PLOD3, MRPL43, VDAC1, ETFA, RALY, COBLL1, EXOSC8, PRRC2A, CPT2, PRDX1, SSR1, CCDC86,
HSD17B12, GPAM, FIS1, NOC4L, SAR1A, XPOT, NDRG1, ACTC1, TTBK2, PLS1, RPL35, GCDH, XPA, ZW10, YWHAG, OAT, PRPF19, ZMAT5, GDI2, KIF2C, RFC3, PDCD10, ACTN1, RPA1, PSMD6,
DPF2, FAM91A1, NACA, APEX1, APC, PNPLA6, KRT6C, EFTUD2, HNRNPA3, SNRPD3, CNOT11, AAK1, PAF1, IRS4, HNRNPCL1, KRT78, CYRIB, POFUT2, FOXK2, TCF20, AKAP8L, CALD1, SLC25A6, NBR1, PCK2,
PELO, RAB1A, MOGS, ANXA2, CPAP, GTF2E1, TEX10, H2AC4, EIF3H, NME2, ARPC5, RCOR1, VCP, LASP1, ACLY, SMARCB1, YTHDF3, AR, PAIP1, TMEM160, RPL23, RFC2, IRGQ, ARCN1, GABARAPL2,
SMARCA5, PNKP, SUGP2, TUBAL3, ZNG1F, RPL18, GEMIN2, ATIC, RPL27, CTNNA1, ATP1A1, EEF1G, TEFM, AP1B1, VTA1, COX5A, LIG3, EXOSC4, ZNF148, CHAF1B, PNKD, RUVBL2, PRIM1, NOP53, ALDOA,
CBX3, SF3B3, SRP9, PRKACA, DEK, ACTR2, PGAM5, NOMO3, SMARCA4, BACH2, INA, EIF3M, MTREX, POLR2A, LRRC47, PRR4, G3BP2, SSBP1, STBD1, MMS22L, CTSD, H2BC13, ARL2, SATB1, DDX46,
UBL5, YTHDF1, ADGRF5, ADAMTSL4, KRT80, PRKCB, DIAPH3, ALDH1L2, SYK, RACK1, BLZF1, LANCL1, NUP93, H2BC12L, IDH1, TUBB4A, MACF1, VIM, MTA2, RNF2, ETV1, ATP5F1C, PCM1, RCC1, DHRS2,
RPS7, PPP2R5C, HNRNPM, UBE2NL, PRDX2, DNAJC11, DARS2, H2BC21, RANBP1, EIF4A1, SPI1, SRM, H2BC3, S100A9, SFPQ, MDM2, KAT2A, NTPCR, HSPA8, LYPLA2, ZBED4, TPM4, MAX, CDK3, HACD3,
TCEANC2, NOTCH3, NDUFS2, CORO1B, APRT, HSPA4, ACSM3, SPG7, MYH14, EED, SFMBT1, ZC3H15, MSN, EPRS1, HNRNPUL1, POLR1A, MSH6, ATP5PB, IPO13, IST1, RBM10, NARS2, MYC, SLC1A2, PMM1,
DIMT1, DHRS7, RFC4, CLPP, HOXB7, PUF60, RPL17, SRPRB, TRMT1, RPN2, RPS17, PRKAA1, MYO18A, EIF3E, H1-10, RARS1, HTR7, TRAP1, CDK13, AARD, NUP214, SNRPD2, DHX9, TAF1, MARK2,
RPS15, FEN1, STXBP3, RBM15, UHRF1, CBX5, DAD1, AP2B1, SNAP23, PDIA3, CORO7, BACH1, GSN, TUBB2A, IARS1, AIFM1, MRPS25, LARP4B, RANBP9, MPP2, SAFB2, ACP1, POLR2I, BMI1, AZGP1,
SPTBN1, DECR1, PPM1B, SLC2A1, WBP4, PSMB3, H2BC1, LLGL2, FUBP3, PLIN3, RPS6KA2, TPI1, SLIRP, RPP30, DNAJA2, DOCK8, HAT1, CLEC4M, CDC5L, INTS15, SACS, FAF2, STK3, SNRPF, SUMO2,
DHX57, LRRC59, RPS18, CSNK2B, MACROH2A1, DIS3, ZCCHC3, NOL8, THYN1, ATP2B1, ATP5MF, PCYOX1, PXN, PRPF8, SUN2, FBXW7, SNRPB, PNP, RPL19, AQR, AIRE, TPM1, HIP1R, ZWILCH, RPS12,
NDUFS1, MDC1, CYB5B, COLGALT1, HMGA2, IQGAP2, NEDD8, HDAC1, ATP6V1G2, PIP4K2A, ACTL6A, GLRX3, RPL37A, ZNF510, IQGAP3, EIF3I, ME2, NECAP2, HELLS, CBX1, SDCBP, GNAO1, DNAJB1, UBAC2, DRG1,
VPS35, ALB, CSNK1A1L, PPT1, KRT13, RAB35, FIP1L1, UCK2, NCOA6, ADNP, API5, PDIA4, TUBA1C, TPR, FLG2, NR1H4, TMEM214, ARF1, UBB, TIMM10, PKP1, STOML2, SRI, MTHFD1, SGPL1,
SHMT1, BCAP31, CDK5, TMC1, RPL23A, KRT19, ATP5PD, RBM22, DDX41, FAU, KTN1, CSNK1D, HNF1A, WDR26, TRMT6, EXOSC9, ARPC3, RBBP4, TGM1, TLN1, VPS26A, LGALS1, TPT1, FAM186B, ZNF300,
FUS, VDAC2, SMARCD1, COX6C, RAB14, ETF1, NHERF1, PRKCI, TP53BP1, ADK, SF3B4, HSP90AB1, NDUFA13, NUDC, FBXW8, NONO, TSLIG3C, BYSL, SQSTM1, ABCB7, FARSB, H3-3A, TCOF1, TBC1D2B, TAF15,
SGO1, TNS2, LUC7L3, UBE2M, NOM1, TRIP13, POLR3B, RAB13, PSMD9, GTPBP10, ACADS, SCAP, FASTKD2, RPLP1, BAZ1A, ALG1, ACTBL2, TRMT61A, SMC1A, ZNF787, FXR1, DBR1, BABAM2, SRPRA, MAP2,
RPUSD3, RPA2, CHI3L1, PSME4, STIP1, AGPAT5, TRIM28, SLC1A3, TERF2, LMAN2, PRDX3, DDX1, HNRNPD, MCM5, COPB1, HNRNPA0, CYCS, ITGAV, RPL35A, PURA, SLC25A11, PPIG, MPO, PRKCD, ARPC4,
RBM4, SRRT, ATP5MG, ORC1, TIA1, PRPF6, RCC2, TIAL1, DMAP1, NOS2, RPL24, SAG, NRDC, FKBP4, ATP5PF, INPPL1, ESRP2, IDH3A, TFCP2, EIF2AK2, ROCK1, CORO1C, CDK1, SHOC2, POLR2E,
OSBPL8, CTPS2, GNAS, NSRP1, GUCY2F, DNAJB5, ARHGAP1, POP4, ELOB, MATR3, PSMA5, EXOSC1, PSMA2, GTF3C1, MMP16, FERMT3, UFL1, PKLR, SEC24A, DDX50, POLD3, POLR1C, PHF3, EXOSC10, ITGB2,
EIF3D, NDUFA5, DHX15, XPNPEP3, PKP3, SUZ12, RPL7, TK1, UBA52, CLPX, PDXK, BAG6, HDAC9, H2BC12, CACYBP, PSMA3, NKTR, PDIA5, TECR, PAIP2, TMOD3, GALE, LYPLAL1, TOP2B, ATXN10,
RBMXL2, GRB7, HSPA4L, TRIM56, DCXR, HMGB2, TUBB8, GOT1, FHOD1, LAGE3, RAB11A, PRPF38B, PDIA6, NBN, UBE2L3, APLP1, SNRNP48, PA2G4, CSTF1, CYB5R3, VAMP8, VCAM1, ALDH2, XPC, SFXN1,
RAD50, CNN3, HNRNPUL2, ETS1, ZCCHC8, UBE2C, HEBP2, CAVIN1, CUL2, DHRS7B, MYO1C, GALK1, MORF4L2, CDK2, RBM19, EP400, SEC24C, NXF1, ZNF207, LSG1, PPP2R1A, EDC4, ALKBH2, NIP7, BAX,
ACADVL, ISY1, SLC3A2, RPL26L1, RPL36A, NSDHL, PARP2, CAND1, KCND3, NELFE, MRPL11, TMEM109, POU2F1, ST13, HSCB, OGT, KHSRP, RBM3, HSDL2, DNM1L, IPO9, HNRNPDL, PRP4K, PSMC6, S100A8,
POLR3F, NDUFA2, PRKDC, KRT71, TPM3, USF1, TNPO2, GNB1L, NIBAN1, BPIFC, H1-5, STAT5B, DDX3Y, RPL22, SERPINH1, ATXN2L, NSMAF, SMC4, ANKHD1, UBR2, S100A7, DNMT1, ITGB1, SLC16A3, ALYREF,
CIRBP, YY1, APLF, ESF1, AP2M1, SLC25A13, AP3B1, LSM7, HSP90AA2P, CBS, NARF, MPP1, MYLK2, SLC25A4, CNBP, DTYMK, CNN2, CD40, KLF16, RPS9, SPIN1, DDX47, CNP, SUMO1, YARS1,
SYNJ2BP, CENPA, ACTN3, DNAH3, DNAAF4, PSMC4, HNRNPU, ACTA1, RANBP2, ERLIN1, NFKB1, CHERP, HACL2, SLC25A24, GTF3C5, AKR1C1, UPF1, ITGA4, HDAC2, RPL10, ARL1, NDUFS7, HSPA1B, SNRNP200, SMAP2,
BAG4, ATAD3A, POLR3C, TRMT112, PTER, SMARCAD1, RB1, GPATCH4, H3-4, SYNGR1, M6PR, MFAP4, RPL13A, ACTN4, MRPS7, RAN, PPP1R12A, FLG, RPL30, RB1CC1, SEC61B, AXIN1, PEG3, NELFB, CANX,
TTN, POLR1F, PPIH, ATP6V1B2, FOLH1, CHEK1, SP1, RAE1, NOC2L, DNAH1, CDSN, HSP90B1, NFATC2IP, EIF4G3, SEC16A, SV2A, ITGA5, DAB2, GTF2I, NHP2, GAR1, PPP1R10, RNF8, PSMC2, NOP14,
RPL27A, UBR5, MYO1B, DGAT2L7P, ESR1, EMG1, PABPC3, PSMD12, PPP6C, TJP2, PSMB1, NNT, LDHA, PYGL, CKAP5, PSMB6, KRT85, CAMSAP3, PIK3C2A, SH3BP1, CYFIP2, MCM6, NOA1, COA6, TIMM23,
RFC1, TFRC, ASF1B, TFPI, IGF2BP3, MAD2L1, RPS15A, DHCR24, EXOSC5, PSMD3, POLR3A, DNAJC7, CWF19L2, AASS, SPIN3, MRPS12, EIF4H, SDC3, EIF3L, NDUFAF4, HLTF, S100A2, RPL10A, TUBA3C, GART,
CDC42, ACTG1, RNPEP, RRP1, H2BC11, NUP155, ZC3HAV1L, NAA15, RAF1, DGKZ, ADGRV1, OGDH, SEC13, BCAS2, PABPC4, UBA1, PTCD1, POTEKP, SSB, TDP1, NELFCD, SRSF1, SRSF3, ANKRD30B, HSPA9,
TSLIG3A, TXN, CUL3, KRT35, MAPKAP1, TARS1, SSR3, FSCN1, BLVRB, PRPH, RPS3A, PPP1CB, MPG, CS, IMPDH2, HNRNPR, KIF5B, DDX17, MRPL48, YAE1, INPP4B, ARHGEF17, YES1, GCN1, TGM2,
KARS1, PTGES2, IGF2R, NDUFA8, PDCD7, TKT, RRP12, PNO1, DYNC1LI1, KBTBD3, STAT3, PGD, THRA, YTHDC2, PSMG1, ANK2, FDFT1, SAR1B, SNRPG, GDF15, PPP2CA, BANF1, OLA1, HMGB1, CCT8,
PATL1, RPS26, SNU13, UGDH, MCM2, EIF3J, RASSF5, FRG1, RPS27A, PCBP1, ELP1, TAB1, AGO1, ENO2, GRSF1, HSPA7, SUPV3L1, MRPS27, POLR2B, OPLAH, SYNE1, NME4, ALDOC, COX17, DAGLB,
AFDN, IK, PIAS4, SMARCC1, NUCKS1, RBM17, NSF, NCAPG, RSL1D1, TMPO, RAMAC, CSTB, GARS1, PDLIM5, STXBP2, RAB7A, PGR, GOLPH3, RASAL3, PHF5A, CLTA, TOE1, SLC7A5, MRPS2, TYMS,
WDR5, SUB1, PCBP2, HUWE1, CNOT10, NDUFS3, RPS10, ATRX, DCPH1, KRT6A, H3C2, HSPA5, KIF2A, ACTB, HNRNPLL, U2AF2, PRDX4, EIF4E, SUPT4H1, ASF1A, TM9SF2, H2AC13, HNRNPK, TOMM22, SURF4,
EIF5, FMR1, HSPBP1, LYPLA1, CBL, TERF1, TIMM44, MRPS34, POLR3H, CEPT1, OXSR1, RPL13, NDUFA10, HJURP, LIMA1, DNAJC9, HBE1, RPS6KA3, TRRAP, KIDINS220, MYBBP1A, PSMC5, LARP1, FNIP1, PAFAH1B2,
SOX15, IDH2, BZW2, DYNLL2, TIMM13, TOMM70, NCKAP1L, RPL29, PICALM, ABCF1, RPL7L1, SUPT5H, TUBA8, ATP2B2, ARHGEF7, HSPE1, MYO1E, PBXIP1, ALDH18A1, ARHGEF2, BSG, ALDH3A2, USP10, NUDT16L1, TNPO1,
GRIA4, HNRNPH1, RAB10, DR1, PPP3CB, BRCA1, ZNF121, GNAI2, ZNFX1, TUBB4B, CAMSAP2, LSM4, POLD2, CMSS1, ATG3, MAP4, CTCF, HBA2, POP1, PGRMC2, IKBIP, HMBOX1, LPCAT2, ATL3, NAPA,
XPO1, CHD4, CELF1, HNRNPL, SIRT7, ACAD9, EIF6, CLPB, COA5, RPL3, ELMO2, GRPEL1, STON2, RBSN, PPIL1, MAZ, RPL32, SMC3, UBE2N, BUB3, TCF4, PMVK, MED14, HBZ, PRKCZ,
TMEM205, RPS16, NHEJ1, KHDRBS1, TRMT2A, FUBP1, ZMPSTE24, LUC7L2, INTS5, IGF2BP1, RNF146, KPNA4, CHTF18, UBE3C, BOLA2, CDK7, POTEH, ORC2, QKI, CPSF1, DIS3L2, SLK, STK4, SDAD1, DYNC1LI2,
DRAP1, MAPK1, SYNCRIP, PABPC1, INTS13, MRPS18C, PGM2, VAT1, CHMP2A, TMX1, EPB41L1, SMPD4, NUDT21, APEH, ORC3, PCBD1, PTPN14, EEF1A2, EIF3C, POLR2D, HEATR3, NASP, TRIM23, HARS2, DLAT,
NQO1, MARS1, HASPIN, KIF5A, LSM2, ERH, CHP1, KRT16, CYRIA, RPL15, TNXB, SCAF11, GZMA, CCDC124, ESYT1, SMURF2, XPO5, MMS19, MRPL22, PPP2CB, CRCP, NCBP1, ICAM1, GOLGA7, TFG,
ECT2, NOP9, RBM39, FAM110B, CSTA, POLE, POLR2H, PEBP1, RBBP7, GTF3C3, WDR48, GMPS, KRT24, SMARCA2, KIFC1, SLC25A1, H1-2, LGALS3BP, CAPNS1, MRM1, YBX3, BTAF1, NAA38, THRAP3, UBR4,
ZC3H11A, RPL6, RAD23A, SART3, LAMP1, INTS14, MRPS31, DDX3X, NUP133, SOX9, PKM, ARHGAP32, XRN1, PIMREG, FERMT2, AIMP1, PPA1, MSH3, PCMTD2, PFDN2, ALKBH5, STT3A, MME, AHSA1, TUBG1,
ATG7, ACTG2, NUP210, ARHGAP4, ACO2, MRPS35, PAICS, MAP1S, PTRH1, TOMM34, RPF2, YARS2, PTBP2, NAP1L4, CAPN2, XPO4, CCAR1, PTPN11, PSMD7, RBM14, SLC25A3, EIF2S2, RNGTT, SRRM1, RANBP6,
SAFB, EXOSC7, DDX42, ATF2, AURKB, AUP1, ARF5, HSPA1L, H2AC1, CEBPA, EIF3B, NUSAP1, CDC37, RFC5, MCM4, CAPZA1, STOM, DOK7, RPL36, EWSR1, XIRP1, SMC2, FAAH, KYAT3, DDX56,
CRYZ, TARDBP, ATR, SRSF5, UQCRC2, TCP1, DHX8, FECH, ATG16L1, XRN2, WRN, TTLL12, PIN1, RPL21, KCNAB2, MAP1B, MDH2, HADHA, RGS3, PRPF4, THUMPD1, THOC6, RANGAP1, PELP1, PIPOX,
FAM234A, IKBKG, CAPN1, GPC4, GNA12, IRF3, LAMA5, NMT1, PLA1A, HSPG2, RBMS1, GRWD1, TRIM25, MAP1LC3B, TNRC6B, ADD3, KRT18, PPP2R2B, USF2, RPTN, ACAT1, NCSTN, PSMG2, PPP2R2D, CCNT1,
RPA3, TRIM45, MYO5C, SNRPA, SYMPK, SF3A2, PSMC3, IKBKB, VIPAS39, GRK3, MEMO1, RAB5C, ANP32B, TSN, INPP5D, SQOR, IGHA1, RUVBL1, PWP2, KRT76, CARS1, IDH3B, SMARCAL1, RPL5, ELAVL1,
MCM3, HSPH1, KRT9, PRKAR2A, MIF, RAVER1, POLG2, SLC25A5, TUBGCP2, GFPT1, MRPS23, MARK3, SMARCA1, TCERG1, STAT2, RPS19, LRRC8C, NOP2, CLTC, LMAN1, RRS1, PFKP, SEC63, INTS10, HNRNPAB,
SEC23B, PHB1, SCAMP3, LRRFIP2, DHX37, TRIM21, GTF3C4, SMARCE1, RAP1B, SLC25A10, SRSF11, IDH3G, CSTF3, DDX39B, TPP1, SCRIB, COIL, EML4, PPID, BLM, LIG4, PUS7, MYH10, PPP1CA, EPHX1,
ARMC10, HSPA6, SUMO3, H1-0, VCL, MAGOH, GNAT3, HNRNPC, SEC61A1, PLRG1, VASP, EEF1A1, ACOT8, OTULINL, ASPH, VSIG8, CLIC1, PFKFB3, IGF2BP2, LIN7A, RPL34, HKDC1, NAPG, CHRAC1, CLTCL1,
H2AZ2, PPM1A, POLG, EMD, HSP90AB2P, DNAJA1, STK38, RPS21, ATP6V1A, SRSF4, RNH1, ATP12A, BCR, PCCB, TOP3A, MRPS18B, WDR1, CHUK, KRT5, S100A10, NUP188, PTRH2, MRPS6, HNRNPA1, TRMT61B,
COMT, H2BC5, RCN2, ADD1, CTSH, USP39, NUP153, FKBP8, NOP10, UBA5, GFAP, TBC1D15, TSLIG3B, ERG, IRAG1, PCNA, MNDA, MLLT11, MRPL16, SDHA, PTBP3, SIN3A, TFB2M, CNDP2, HIRA,
COASY, FTO, DBN1, IPO5, DECR2, KCNH2, VPS33B, CHTOP, PPP2R2A, COPRS, ERI2, CARM1, NFAT5, SEPTIN2, DPY30, PDCD6IP, NDUFB4, SCYL2, DHX30, DNAJC10, IQCB1, EEF1B2, ILKAP, ENO1, ACOT13,
RPS11, CPSF2, TMTC2, TUBB, LRRC15, PUM1, GFPT2, ERCC3, LSM12, POLR2C, NUP205, DCTN2, SDF4, MYL12B, STAU1, G3BP1, PSMD11, DLST, AGL, RO60, ASCC3, KMT5C, CLASP2, SSRP1, ALPI,
MMP2, ZYX, SRSF9, ELOC, EEF2, H4C6, CEBPZ, BCKDHA, RNASEH1, LSM6, PDHB, CUL4B, H2AC7, RXRB, DAP3, SART1, CWF19L1, L3MBTL3, CLIC2, MRPS14, GRB2, CCDC85C, ORC6, SLC37A4, INTS6,
EPS15L1, VAMP3, MAIP1, EPB41, MARCKS, SNRNP70, EIF3F, PRPF3, FLOT2, PTK2B, TSR1, AK2, AKR7A2, ENKD1, SACK1H, PNN, WBP2, SEC23A, DDX18, PSMD14, SF3B2, SHMT2, HEATR1, GNB3, RBM4B,
MICU1, ATP5ME, SLC1A5, COPA, THAP11, USP7, ABHD12, LARS1, STUB1, RTRAF, CENPV, WDFY3, TM9SF1, IGSF8, CSTF2, ZNF326, TAGLN2, STXBP5, PCMT1, BMS1, TOP1, ERI1, HERC2, SEC31B, NOB1,
PSMB4, HMMR, PSMA4, MTDH, TOX4, CUL9, FLCN, PRH2, ASNS, RAB11FIP5, SSR4, UBC, EIF3K, KRT6B, NOL7, VAPA, CTPS1, CCT7, GLA, POLR1B, MYL4, HADHB, ASS1, LIN28B, MYO9A,
PRPF31, CPT1A, PRMT1, RNPC3, GLO1, LAD1, DPYSL2, OFD1, HSP90AA1, GVINP1, POLDIP3, TMED10, SEC24B, HEXIM1, ATAD1, ARF4, METTL17, CFAP410, HNRNPH2, DYNC1I2, STING1, PSMD4, HDAC5, H2BC17, DNAJA3,
POLR1E, RFT1, TUBB1, WASHC5, THRB, CDC14A, OGDHL, NDUFA9, KCNAB1, PRMT3, NUDT16, PECR, GTPBP4, GNA13, DNMBP, ARHGAP21, NUCLEOLIN, NAP1L1, HSP90AA4P, ESD, CTSG, DSG4, AHCY, TRA2B, KYNU,
ZNF638, PLOD1, HARS1, SLC16A1, ATP2A3, POP5, SREK1, MTHFD1L, A1CF, PFKL, ALAD, SCAF4, ATP1B3, RRP1B, FLNB, BROX, PTBP1, NUMA1, CAP1, SCO2, POLD1, SNX3, PSMA6, SRSF6, RPS8,
ZC3H4, CCDC88C, HPRT1, EPS15, PWP1, CDC16, GTF3C2, EIF3A, KRT10, LAMTOR1, FKBP1A, DTD1, PRKAG1, SPTAN1, AP3D1, PHF1, TIMM50, ZRANB2, SPATS2L, GIPC1, CCDC59, ATP5PO, ITSN2, EPB41L2, CAD,
POLB, LARP1B, TTC9C, PEG10, CPSF3, AGO2, FTSJ3, ARPC5L, YWHAB, MRTO4, SUCLG1, IMMT, PPP1CC, ARL8A, BBS9, PPP2R1B, SPTLC1, ATP1A2, TRPV4, GSTK1, RBM34, HIGD1A, SF3B5, CLNS1A, SYCP2,
FGFBP1, ANKRD17, SLC25A18, LLGL1, ILK, ABAT, CHD3, XRCC1

Link: http://www.ncbi.nlm.nih.gov/gene/7520
